DisGeNET Gene-Disease Associations
Organism: Homo sapiens
Source: Harmonizome
Gene-disease associations sourced from curated repositories, GWAS catalogues, animal models and the scientific literature

## Calcium Oxalate Kidney Stones
Genes: AGT, SLC26A1, TPSAB1, TPSB2

## Adenosine Triphosphate, Elevated, Of Erythrocytes
Genes: PKLR

## Conduction System Abnormalities
Genes: APRT, MFAP1, PRKAG2

## Mixed Dust Pneumoconiosis
Genes: FOLH1

## Fungus Ball
Genes: IL1B, S100A7, S100A8, TNF

## Toxic Goiter
Genes: FNDC5, TSHR

## Cecum Carcinoma
A cecum cancer that has_material_basis_in abnormally proliferating cells derives_from epithelial cells. (Human Disease Ontology, DOID_1519)
Genes: MLH1

## Tangier Disease Neuropathy
Genes: ABCA1

## Lymphocytic Myocarditis
Genes: CCL11, CCL26, CD68, EMB, PTPRC

## Oropharyngeal Cancer Recurrent
Genes: CDKN2A

## Recurrent Salivary Duct Carcinoma
Genes: PIK3CA, PIK3CB, PIK3CD, PIK3CG, PTEN

## Infection Caused By Human T-Lymphotropic Virus
Genes: MBL2, PRSS2

## Calcific Tendinitis
Genes: CTSK, ESR1, SPP1

## Induced Ventricular Tachycardia
Genes: GJA1, MECP2, RYR2, SCN5A

## Drug Exanthem
Genes: CRP, CSF2, CXCL8

## Streak Gonad
impairment of genital ridge development; aplasia of gonadal tissue which is sometimes replaced with functionless tissue (Mammalian Phenotype Ontology, MP_0002214)
Genes: AMH, PGD, POU5F1, SLC35A2, SRY, WT1

## Rectal Neuroendocrine Tumor
Genes: TSC2

## Eculizumab, Poor Response To
Genes: C5

## Neonatal Diarrhea
Genes: DGAT1, EPCAM

## Biliary Acute Pancreatitis
Genes: SERPINC1

## Biliary Carcinoma
Genes: SPARC

## Metastatic Squamous Cell Carcinoma Of The Oropharynx
Genes: ERBB2, GJB2, NEU1, NEURL1

## Ogden Syndrome
An X-linked disease resulting from a deficiency in N-terminal acetyltransferase, characterized by postnatal growth failure with severe delays and dysmorphic features in boys. (Human Disease Ontology, DOID_0050781)
Genes: ARHGAP4, BRD2, DNMT1, NAA10, NAA15, NAA50

## Calcineurin Nephrotoxicity
Genes: ABCB1, CYP3A5, HAVCR1

## Congenital Idiopathic Intestinal Pseudoobstruction
Genes: FLNA

## Chronic Candidiasis
Genes: AIRE, IL17A, NUDT11, TLR3

## Ventricular Septal Rupture
Genes: SERPINA5

## Right Ventricular Dilatation
Enlargement of the chamber of the right ventricle. (Human Phenotype Ontology, HP_0005133)
Genes: DES, DSP, PPP1R13L, SGCG, TRAPPC11

## Dengue With Warning Signs
Genes: MIF

## Acute Thymic Involution
Genes: HGF

